peptide catabolic process (GO:0043171)
Saccharomyces cerevisiae, YeastEnrichr library GO Biological Process 2018

Set type: genes annotated to a Gene Ontology biological process

Genes (11):
TMA108 APE2 DUG1 STE23 RPT2 DUG3 GCG1 ECM38 BAR1 DUG2 AAP1
